cyclic-GMP-AMP transmembrane import across plasma membrane
Xenopus tropicalis, Gene Ontology annotations

The directed movement of cyclic-GMP-AMP from outside of a cell, across the plasma membrane and into the cytosol.

Identifier: GO:0140361
Parent terms: is a purine ribonucleotide transport; is a adenine nucleotide transport; is a cyclic nucleotide transport; is a import across plasma membrane; is a guanine nucleotide transmembrane transport
Aspect: biological process
Evidence codes: ISS sequence or structural similarity

Genes annotated directly (1):
- lrrc8e (leucine rich repeat containing 8 VRAC subunit E): acts upstream of or within, ISS
